SMARCA4 (Homo sapiens): relations recorded in MSigDB transcription factor motif sets

SMARCA4 has its expression controlled by FOXO4; LEF1; MAZ.